PFOCR Pathway Figure Associations 2024
Organism: Homo sapiens
Source: Harmonizome
Sets of genes/proteins extracted from pathway figures in research publications using optical character recognition, updated for 2024

## PMC2692400__F1
Hormone and nutrient signaling pathways modulating leptin translation (Pathway Figure Optical Character Recognition, )
Genes: ELF3, IRS1, RHEB, TG, TSC1

## PMC10377129__F9
Active Estrogen–Succinate Metabolism Promotes Heme Accumulation and Increases the Proliferative and Invasive Potential of Endometrial Cancer Cells (Pathway Figure Optical Character Recognition, )
Genes: ALAS1, NCOA1, SDHB, SLC25A38

## PMC1774670__F6
P53 pathway (Pathway Figure Optical Character Recognition, )
Genes: BAX, MDM2, PCNA

## PMC2234385__F10
Model of TLR ligand activation of Kupffer cell-NK cell cross talk in co-culture (Pathway Figure Optical Character Recognition, )
Genes: LTA, MYD88, TLR2, TLR3, TLR4

## PMC10377123__F3
Pharmacological Potential of Betulin as a Multitarget Compound (Pathway Figure Optical Character Recognition, )
Genes: AHR, ARNT, GCLC, GCLM, KEAP1, MAF

## PMC2581785__F1
Genetics Meets Metabolomics: A Genome-Wide Association Study of Metabolite Profiles in Human Serum (Pathway Figure Optical Character Recognition, )
Genes: CAD, FADS1, LIPC, PC

## PMC1133850__F10
Vaccinia virus-stimulated mitogen-activated protein kinase (MAPK) pathway is required for virus multiplication (Pathway Figure Optical Character Recognition, )
Genes: ATF1, EGR1, ELK1, SRF

## PMC11355043__F1
Current model of the blood coagulation cascade, depicting NOACs’ mechanism of action (Pathway Figure Optical Character Recognition, )
Genes: APC, PLG, TFPI

## PMC10037406__F1
CGAS-STING signaling pathway (Pathway Figure Optical Character Recognition, )
Genes: CGAS, IRF3, TBK1

## PMC11311579__F1
Metabolic pathway of vitamin D and the role of VDR (Vitamin D Receptor) in signaling based on Płomiński et al (Pathway Figure Optical Character Recognition, )
Genes: CYP11A1, CYP27A1, CYP2R1, DHCR7, VDR

## PMC10889501__F4
Postulated relationship between IL-1B/IL-1RA axis and autophagy signaling pathway in invasive bladder cancer (Pathway Figure Optical Character Recognition, )
Genes: MTOR, PDK1, TSC1, TSC2

## PMC10965438__F1
Nanomaterials modulating TAMs for the treatment of GC (Pathway Figure Optical Character Recognition, )
Genes: CD163, CD80, CD86, DUSP2, NPS, STAT3

## PMC3023615__F2
In fibroblasts, Nod2 senses bacteria at the plasma membrane and recruits the autophagic machinery through direct interaction with ATG16L1 (Pathway Figure Optical Character Recognition, )
Genes: ALG5, ATG12, NOD2

## PMC11033413__F2
Progress of medicinal plants and their active metabolites in ischemia-reperfusion injury of stroke: a novel therapeutic strategy based on regulation of crosstalk between mitophagy and ferroptosis (Pathway Figure Optical Character Recognition, )
Genes: GLS, GPX4, HILPDA, HMGCR, KLHL27, NF2

## PMC10304117__F1
ASFV proteins modulating the cGAS/STING and NFKB signaling pathway (Created with BioRender (Pathway Figure Optical Character Recognition, )
Genes: CGAS, IRF3, IRF9, RNF128, RNF138, TBK1

## PMC1859939__F5
Signal transduction pathways involved in Ha-ras-mediated AEG-1 induction (Pathway Figure Optical Character Recognition, )
Genes: GSK3B, MAX, MYC

## PMC3075645__F8
DNA damage-triggered activation of SAPK/JNK at late times following cisplatin treatment (Pathway Figure Optical Character Recognition, )
Genes: ATM, ATR, BRCA2, RHO, XPA, XPC

## PMC10586346__F3
Osteogenic differentiation-related signal pathway diagram (Pathway Figure Optical Character Recognition, )
Genes: ACE2, CTNNB1, DSPP, RUNX2

## PMC10346897__F4
Mechanism by which PUFAs suppress cholesterol synthesis via inhibition of the signaling pathway of sterol regulatory element-binding protein-1 (SREBP-1) [74] (Pathway Figure Optical Character Recognition, )
Genes: ABCG1, ABCG5, ABCG8, FAS, INSIG1, SCAP

## PMC10971231__F1
Interplay of signaling pathways: cellular dynamics within the pancreatic ductal adenocarcinoma microenvironment (Pathway Figure Optical Character Recognition, )
Genes: CCL2, IL33, IL6, MMP2, MMP9, NGF

## PMC10625490__F2
HIV infection induces intestinal mucosal barrier damage and immune cell dysfunction, which aggravates the inflammatory response (Pathway Figure Optical Character Recognition, )
Genes: IFNG, TLR4, TNF

## PMC2518924__F9
The CEBPD network (Pathway Figure Optical Character Recognition, )
Genes: CEBPD, FOS, GFAP, MBP

## PMC2697061__F2
Endoplasmic reticulum stress in disorders of myelinating cells (Pathway Figure Optical Character Recognition, )
Genes: ATF4, ATF6, EIF2A, XBP1

## PMC2680003__F1
Proposed pathway for the NDP-sugar donor substrate of glycosyltransferase GilGT (Pathway Figure Optical Character Recognition, )
Genes: C5, NDP

## PMC209477__F2
gp130 cytokine family pathways on anterior pituitary cells (Pathway Figure Optical Character Recognition, )
Genes: CD14, CNTF, LBP, LIF, OSM

## PMC10950953__F5
Cellular interaction of immune cells and stem cells in the jaw (Pathway Figure Optical Character Recognition, )
Genes: CCL2, IL22, MSC

## PMC3163574__F2
Identification and Visualization of CD8+ T Cell Mediated IFNG Signaling in Target Cells during an Antiviral Immune Response in the Brain (Pathway Figure Optical Character Recognition, )
Genes: IFNG, IFNGR1, IFNGR2, JAK1, JAK2, STAT1

## PMC11004224__F5
PM2.5, component cause of severe metabolically abnormal obesity: An in silico, observational and analytical study (Pathway Figure Optical Character Recognition, )
Genes: ILK, LPL, MMP1, PLTP, UBC

## PMC10930964__F1
Discrete Mechanistic Target of Rapamycin Signaling Pathways, Stem Cells, and Therapeutic Targets (Pathway Figure Optical Character Recognition, )
Genes: DEPTOR, MLST8, RICTOR

## PMC2693384__F2
Regulation of Vascular Permeability by Sphingosine 1-Phosphate (Pathway Figure Optical Character Recognition, )
Genes: APC, CAD, GIT2, PAK1, RAC1

